# negative regulation of male germ cell proliferation (GO:2000255)

Organism: Mus musculus
Source: miEAA, GO Annotations indirect mature

microRNAs (12):
- mmu-let-7b-5p
- mmu-miR-105
- mmu-miR-1971
- mmu-miR-1981-5p
- mmu-miR-291a-3p
- mmu-miR-294-3p
- mmu-miR-295-3p
- mmu-miR-302a-3p
- mmu-miR-302b-3p
- mmu-miR-302d-3p
- mmu-miR-3105-3p
- mmu-miR-9-5p
